Organism: Homo sapiens
Source: Enrichr library PFOCR Pathways 2023
Set type: genes read from a pathway figure of a published paper
Resource: https://pfocr.wikipathways.org/

Genes (9):
ATF1, ATF1-PS, CCND1, ELK1, GRB2, SRC, SST, TSC1, TSC2

Gene list: PMC4373477 F1
Study: PMC4373477
